Organism: Mus musculus
Source: miEAA, miRTarBase mature

microRNAs (5):
- mmu-miR-3097-3p
- mmu-miR-329-3p
- mmu-miR-362-3p
- mmu-miR-466g
- mmu-miR-717

microRNA set: Aoc2
